PTK6 Activates STAT3
Rattus norvegicus, Reactome, Enrichment Map gene sets

Identifier: 10186707
Note: members projected from human orthologs

Genes (4):
- Ptk6 (protein tyrosine kinase 6)
- Socs3 (suppressor of cytokine signaling 3)
- Stap2 (signal transducing adaptor family member 2)
- Stat3 (signal transducer and activator of transcription 3)
